adenosine metabolic process
Homo sapiens, Gene Ontology annotations

The chemical reactions and pathways involving adenosine, adenine riboside, a ribonucleoside found widely distributed in cells of every type as the free nucleoside and in combination in nucleic acids and various nucleoside coenzymes.

Identifier: GO:0046085
Synonyms: adenosine metabolism
Parent terms: is a purine ribonucleoside metabolic process
Child terms with annotated genes: adenosine catabolic process (4)
Aspect: biological process
Evidence codes: IBA biological aspect of ancestor; IDA direct assay; IEA electronic annotation

Genes annotated directly (5):
- BLOC1S6 (biogenesis of lysosomal organelles complex 1 subunit 6): involved in, IEA
- ADA (adenosine deaminase): involved in, IDA PMID:25644539
- ACP3 (acid phosphatase 3): involved in, IDA PMID:18940592; IEA
- NT5C1B (5'-nucleotidase, cytosolic IB): involved in, IBA; IEA
- NT5C1A (5'-nucleotidase, cytosolic IA): involved in, IBA; IEA

Further genes annotated to more specific terms (3):
ADA2, MAPDA, XDH
